FXR1 (FMR1 autosomal homolog 1)
Homo sapiens, TFLink, small- and large-scale evidence

Targets (1074):
PSMC5, ZHX1-C8orf76, ABHD1, CHAC2, TM9SF2, DENND6B, RPP30, GSK3A, DBNDD2, TRABD, CASZ1, AMH, SH3BGRL2, NECAB3, VARS2, NREP, TP53TG5, CMTR1, RABGAP1, NELFA, KRTCAP3, SUPV3L1, ORAI3, PKMYT1, MYL6,
EXT2, FGFR4, MAZ, H2AC11, ZNF527, SGMS1, ABITRAM, RER1, LAMTOR1, ZC3H3, MAF1, PSMA7, TAMM41, B3GNT8, ACOX2, VIRMA, ZNF225, ZNF211, TAF2, PA2G4, CSRNP2, INPP5K, DPM2, RFFL, BICD2,
B4GALT7, PPP6R1, XRRA1, GPR137C, RBM42, FOXM1, SESN2, RNASEK-C17orf49, HJURP, C15orf40, STEEP1, CIC, TREX1, GZMM, CTNNAL1, MSLNL, ATG9A, ARHGAP45, SIX5, CDKL3, GNPTG, NOM1, IFTAP, HYPK, RPL13,
FAAH, GLMP, UBR3, ALKBH3, ELP1, SPRED3, DHRS11, CASKIN2, EPN1, IL17RC, SLC12A6, ZFAND2B, NECAP2, MXD1, SCRIB, PIK3R2, BGLAP, DTD1, MGAT1, RNF32, FKRP, VDAC2, GATA5, ALDOC, CCND1,
COQ8A, H2AC4, SOCS4, GDF9, MSMP, SUPT20H, FBXO4, FBRS, SNRPC, PNKP, ZNF692, TRMT112, PLCH1, CNIH2, TSFM, CYC1, ACOX3, SRM, DHCR7, MAMSTR, RPS5, SNTB2, CYP2D6, WDR83, GLT8D1,
MVP, FAHD1, DCK, TEX22, TRMT61A, TXNDC16, SPEF1, EIF2D, CHMP2A, LNPEP, MPI, COX7A2, CENPA, H3-3A, NEU1, APEX1, SRCAP, TP53BP2, H2BC11, SSBP2, NAPRT, H2BC5, TEX38, SLC50A1, SNX16,
PPP1R13L, SF3B6, DNAJB14, PDE8A, COX16, IQANK1, ZNF513, FAM50A, INPPL1, QARS1, WDR70, GGN, VPS50, STUB1, TOP3B, PUSL1, MED29, H2BC18, ZNF579, PAWR, ZNF544, THOC1, CCAR2, GSTCD, DMAP1,
MRPL12, EIF5, CHD8, NADSYN1, TSR3, RANBP9, GRWD1, LRRC1, KDM1A, MORN1, PAM, SMG8, PMM1, FARP2, TM2D2, FDX2, HNRNPAB, MYCL, ASB16, NAB2, MTERF4, ZNF875, PSMB4, MXD3, SEPTIN1,
MAP3K11, NHSL3, F11R, SART1, PRKACA, CDC37L1, ADD1, DGKH, GTF2H2C, DNMT3A, ARFGEF2, PKN3, USP19, RPS6, GPBAR1, LUC7L2, CLK3, PAIP1, PAQR4, COXFA4, SLBP, SMURF1, KMT5A, FOXP1, GPX3,
EVA1B, PGBD2, AMDHD2, HMBS, LRR1, MLX, ZNF814, CDC6, SLC35B2, HOOK2, NEMP1, LSR, LTO1, SNAP47, PIGO, ATP2A1, BRF2, SLC35A5, TOR4A, ZNF839, RBM15B, ESYT1, GMCL1, MRPS26, PPP5D1P,
CD9, ANAPC5, TIMM13, CENPS-CORT, CSPG5, TJP3, PDAP1, GLI1, MBD4, MAPK1IP1L, PLEKHA8, H1-5, NME2, PRKAR1B, TTLL3, ARHGAP44, ZNF586, CIRBP, SLC33A2, PIGQ, DHPS, KCNC3, PIGM, SLC4A8, DHRS1,
DRC8, PCYT2, ABCA7, CCNA2, RRP7A, NAP1L1, NSFL1C, GTF2A2, METTL15, ELP2, H2AC14, NUP210L, CXorf38, NPL, ATN1, ZC3H10, ENTREP3, KSR1, POM121C, C8orf76, UPK3B, RCC1, PTEN, ADNP, GTSE1,
ZBTB42, NAA10, HAX1, ASB3, MPHOSPH8, TRIM65, CALM2, ZNF462, ARL6IP6, ZNF768, TACC1, LRIG3, ARHGAP4, SMARCD2, NOLC1, TNFRSF10D, AARS2, C21orf91, CNOT8, EMX1, MRPL3, POLR2A, GCLC, PLAC9, NMT1,
RASL11A, WDR81, AFF1, TRAPPC4, REST, MRPL28, UNC50, KMT2D, PPM1M, MXI1, ATXN2L, MRPL11, MICOS13, FOXA3, TFAM, NUF2, CD151, SNX3, ATPAF1, ANKRD54, GNAI2, UBXN2A, TALDO1, SUSD2, SRRT,
DMAC2, PHF12, RBM34, SKIL, OTULINL, CDC42EP3, IZUMO1, METRN, PIP4K2B, ZBED8L, MAP4K2, ZHX1, CTSA, UNC93B1, H2BC13, BAG5, PALLD, SHARPIN, COX20, UBE3C, MKKS, ZC3H4, SHQ1, COMT, ACIN1,
POMGNT2, ARID1A, POFUT3, GPR35, ECE1, B3GALT4, PADI1, SMYD3, PGAM2, SUMF1, BRCA2, PSTPIP1, IKBIP, TRIP11, PHF1, GRHL1, CORO1B, CDK11A, RIT1, ZGPAT, MYCBP2, RPS6KL1, RPS29, XYLT2, EDEM1,
ABRAXAS1, APBB2, ZNF410, SIGIRR, CWC25, BMI1, WWOX, AIFM1, PCED1A, ZNF764, LTBP4, ETFDH, MED26, DDX55, CENPU, ELMO3, ATF3, RABIF, DZANK1, LANCL2, TPRN, RRP15, NRG4, PLK1, ARPC2,
RING1, PSEN1, ACTR3, TSTD1, ZNF623, SSNA1, COQ7, RBM45, CISD1, HYI, PIGB, MNT, TMEM267, KDSR, TUT7, MUC1, SLCO4A1, SAE1, HNRNPL, TTC27, PARP12, ATMIN, DAB2IP, NFATC3, DDRGK1,
PAQR6, NOL12, TOMM20, LARS2, SEMA6A, RAB11A, NUDT3, WDR4, UBC, MRPL38, RALGPS2, GSTO2, EDN1, PRR7, MRPL53, ATF7IP, UBTF, LRRFIP2, MLLT3, PMF1, VEZF1, GPAA1, EFNA4, MYLK3, SNX19,
ATXN7L3, FAM131A, SEPHS1, SMC6, ASPHD1, LAMP1, CDC42BPB, SLC39A2, TMEM144, OGFOD3, GPS2, MRPL10, FICD, WDR87, KRT15, H2AC6, IRGQ, CORO2A, PPP6C, GBA1, ERCC5, HDDC3, MXRA7, CUL9, FPR1,
TBC1D10A, SELENOH, HSPA6, NR2F2, NDUFAF1, SLC67A2, AP4E1, CAPN12, RCL1, ZNF587B, MRPS27, MTX1, SS18L1, STX6, AHCTF1, FTSJ3, SH3BP2, CLN3, ATRIP, RECQL4, FBXW9, TMEM147, DPCD, ZNF615, TENT5A,
ARHGDIA, PFDN2, ANTKMT, TAFA2, OGFOD2, TYSND1, SNRNP48, NOTUM, ALG1, CAPN15, ADIG, RALGDS, ZMAT2, LRRC14, TXNDC15, TAOK2, DHRS13, COX8A, MTFR1L, RAE1, AIRIM, SOCS2, RBM23, CLP1, ZFTRAF1,
PYGO2, RTBDN, RPUSD4, WDR5B, SIPA1L3, GSTZ1, ELL3, FRMD5, RPL36, SPAG4, RASGEF1B, SEZ6L2, SYT7, C11orf71, SNORC, EXOSC8, RAP2A, GEN1, OSGIN1, DEAF1, LAMA5, TM2D3, BPTF, ZNF17, INTS4,
MYG1, PRDM15, COA5, UNC119, SCYL3, CWF19L1, GATB, EPHX1, HEXD, BRAP, HSD17B8, AP1G1, EIF3G, LAMTOR3, IRF9, KIF16B, MAN1A2, CTSB, FBXL5, ARFRP1, FBXW5, IFT122, SLC35F6, SLC35A3, BNIP3L,
SRSF6, PNMA1, INO80C, SHPK, SEC31A, GOLM2, POLR3F, XTBD1, ADAM9, WDR55, CNIH4, POLR2C, CLDN7, DGAT1, TTYH1, TMEM201, DDAH2, EIPR1, COG7, LHX3, TAF10, SAP18, ATAT1, NAA60, AKTIP,
RARS1, SMTN, JPT2, COA8, LRRC46, ZSWIM8, SLC75A1, DDX56, SLC25A15, CASP6, ZNF8, NAGPA, ZNF473, SUMO2, CPEB3, ACAP2, AKAP8, PCGF5, SYMPK, CREB3L4, TSN, CARS2, PIGV, KPTN, RTN4RL2,
IRF7, HUWE1, VPS39, SAC3D1, SUPT4H1, MEMO1, DNAJA3, TCIRG1, NSUN7, SEMA3A, POLD1, GMPPB, HAGH, HELQ, AP2M1, MTERF1, WDR73, NEIL1, MFAP3L, COPB1, ANAPC2, CDYL, CPSF1, SPRED2, TMC4,
KLHDC2, TRAPPC9, UBL4A, SREBF2, ACADVL, INO80E, RHOT2, SELENOO, POMT2, NOP16, TMEM191C, ZNF587, AMN, GMEB2, PPP1R37, SF3A3, AVIL, DDX59, FAM168B, PHLDB1, PRPF40A, KIFBP, SKP1, MYL12A, RPL36AL,
ATG14, NOL3, PRKAR2A, ALDOA, RDH13, SAMD8, LIN37, PLEKHG4, ZBTB45, IBA57, AP3B1, RASIP1, PLXNB1, DPY19L3, ALKBH5, RHOF, ACAT2, GPR137B, IGHMBP2, PHLDB3, ABHD18, MTFR2, EFEMP2, DMPK, TES,
DNAJC11, PEX10, VPS11, TULP4, LRRC73, DNAAF5, RBM28, DPH7, KCTD5, DNAH2, NRGN, VRK3, NHEJ1, SNAPC5, TAF4, NECTIN2, EPRS1, IKBKE, SCO2, TMEM268, PPIL2, MAT2B, UBE2Z, GATC, SPCS2,
CFAP119, SEPSECS, CACNG6, USF1, LAMB2, ZBTB11, MRPS11, ZNF576, LZTR1, VPS4A, IL11RA, RAB27A, APAF1, SH3GL1, DONSON, MTHFS, CAPNS1, HMCES, PSMD6, PFDN5, KANSL1L, EPS15, CASP2, XXYLT1, ZDHHC2,
PPFIA3, FUZ, CYTH2, FAM149B1, CHMP6, IFT38, SUSD4, AGK, GRAMD2A, ZSCAN16, TRNAU1AP, TACO1, ELK4, SREK1IP1, ZNF696, NDUFC1, SUMF2, CAAP1, UNC45A, POLR3K, ZAR1L, POMZP3, NKAP, CALR, IMPDH1,
FZD6, SGSM3, ZNF3, C8G, SPACA6, BSCL2, NOP9, SRRM5, RPTOR, TMEM14B, ZRSR2, ZNF607, SLC35B1, PRKCA, VCPKMT, DERA, SIPA1, MRPL40, WWP1, PAXBP1, CTXN1, INTS10, SLX4IP, CRTC2, DAGLA,
HSD11B1L, ENTPD6, DAZAP2, NEURL2, TNPO2, PCDH9, RGS5, PAFAH1B2, UQCC4, FKBP2, ANKRD13D, MOB4, ADAT1, C6orf136, NOL4L, SEC24C, TSEN54, CRK, KAZALD1, TMEM182, GPR21, FBXO16, POP5, CITED1, GTF3C5,
AP3S2, GALC, PLS1, EXOSC6, PSTK, EMD, CCNC, CDK6, TRAPPC14, PRAF2, CENPS, NOXO1, TRIP6, ACCS, RNF40, PIPOX, RNF114, PPP1R15B, IL10RB, DDIT3, RBPJ, UQCC3, PRDX5, IMMP1L, SNRNP25,
NOP2, MLPH, IMPA1, ZNF653, PIGBOS1, ZNF213, TSPAN10, ZFP90, IARS2, GARNL3, GPI, GPHRB, AP2A2, ATF7-NPFF, LSM14B, PGD, SLC25A22, RAP2B, PHPT1, PHYHD1, DBNL, ZNF77, CYBA, ATP5F1E, PSMD14,
CDR2, DDX24, AAR2, SLC39A6, PACS2, ARX, COX18, EBF4, PRPF40B, NECAP1, ELK1, FRS3, COMMD2, ATP8B3, HIVEP1, SEMA3B, DMKN, ZNF510, MIS18A, C8orf33, MRPL44, H2BC4, KCTD15, MAD1L1, TFEB,
FAM133B, RAI14, ATXN10, CALM3, GLCCI1, EHMT1, MIR9-1HG, LRRC7, MARVELD2, LARGE2, ZNF609, LSM5, FAM193B, H2AC18, CHRAC1, SIN3A, LBHD1, CHCHD1, MRI1, TMEM168, EML2, PTOV1, THAP3, ZNF606, LRATD2,
TXN2, MTSS2, TAF12, E2F6, SNRPE, SCAMP1, ANKDD1B, RRP36, RNASEK, MRPL21, C4orf46, MDFI, C1GALT1, RIN1, GEMIN4, POLDIP3, OSGEP, BBS1, CLASP2, CWC27, ARID1B, BPNT1, YPEL4, ZNF552, MADD,
CAPS2, MRPS18C, CALM1, TRIM47, TIGD6, NR4A1, MRNIP, INTS12, SLC4A11, CRAMP1, C1QBP, TMEM242, VPS16, DBP, ARL2BP, UCK1, TMEM179B, ZBTB4, NUMA1, USP3, H3C1, ANKZF1, THBS3, G2E3, ZNF181,
FAM174C, WDHD1, USP15, PPP4C, GTPBP4, ADCY9, HMGXB3, PTDSS2, FAM53B, MNMIP1, LTBP3, ZKSCAN3, SLC1A5, MPV17, ERCC2, UHMK1, ACAD10, SLC9A2, NDUFV3, MAN2B1, CANX, NUP85, TRIAP1, GAS2, RNASEH2A,
ATAD3B, RARA, MRPL46, CRELD1, TTC33, STRN4, CCNDBP1, LENEP, ABCB9, WDR83OS, BRD3OS, SERINC4, SMIM26, HEXA, JMJD4, HIRA, GDI1, UBE2C, NFIC, ACTR6, PLLP, SLC35E3, CD55, NPLOC4, PCK2,
ARFGAP1, DPY19L4, ALG5, SYTL1, RREB1, SYCE2, MMP24OS, DRG2, TNFRSF19, SIRAL1, B4GALT2, RPS7, KANSL3, FEM1A, METTL2B, LIF, CCNF, SEC13, KRABD2, TBX6, DCTN3, MAML3, POLG2, CTNS
